Organism: Mus musculus
Source: Mouse Genome Informatics, Mammalian Phenotype annotations of single-gene genotypes

Genes whose perturbation gives this phenotype (57):
- Adamtsl2 (ADAMTS-like 2): Adamtsl2<stb>/Adamtsl2<stb> PMID:3593827
- Adcyap1 (adenylate cyclase activating polypeptide 1): Adcyap1<tm1Nms>/Adcyap1<tm1Nms> PMID:17945412
- Afp (alpha fetoprotein): Afp<tm2Ibmm>/Afp<tm2Ibmm> PMID:12297623; Afp<tm1Ibmm>/Afp<tm1Ibmm> PMID:12297623
- Arhgap10 (Rho GTPase activating protein 10): Arhgap10<m1Anu>/Arhgap10<m1Anu>
- Cacna2d2 (calcium channel, voltage-dependent, alpha 2/delta subunit 2): Cacna2d2<ent>/Cacna2d2<ent> PMID:14660671
- Ccdc28b (coiled coil domain containing 28B): Ccdc28b<em1Jlba>/Ccdc28b<em1Jlba> PMID:35653384
- Chrm2 (cholinergic receptor, muscarinic 2, cardiac): Chrm2<tm1Jwe>/Chrm2<tm1Jwe> PMID:18382674
- Cplx1 (complexin 1): Cplx1<tm2Bros>/Cplx1<tm2Bros> PMID:18577553
- Crtc1 (CREB regulated transcription coactivator 1): Crtc1<Gt(XK522)Byg>/Crtc1<Gt(XK522)Byg> PMID:22592058
- Csf1r (colony stimulating factor 1 receptor): Csf1r<tm1Ers>/Csf1r<tm1Ers> PMID:11756160
- Cyp17a1 (cytochrome P450, family 17, subfamily a, polypeptide 1): Cyp17a1<tm1Vpap>/Cyp17a1<+> PMID:15890676
- Cyp19a1 (cytochrome P450, family 19, subfamily a, polypeptide 1): Cyp19a1<tm1Sih>/Cyp19a1<tm1Sih> PMID:12845227
- Dll3 (delta like canonical Notch ligand 3): Dll3<pu>/Dll3<pu>
- Dlx5 (distal-less homeobox 5): Dlx5<tm1Jlr>/Dlx5<+> PMID:10433912
- Ebf2 (early B cell factor 2): Ebf2<tm1Reed>/Ebf2<tm1Reed> PMID:14993187
- Egr1 (early growth response 1): Egr1<tm1Pch>/Egr1<tm1Pch> PMID:9440815
- Esr2 (estrogen receptor 2 (beta)): Esr2<tm1Unc>/Esr2<tm1Unc> PMID:11114183
- Etv5 (ets variant 5): Etv5<tm1Kmm>/Etv5<tm1Kmm> PMID:18032421
- Foxb1 (forkhead box B1): Foxb1<tm1Pgr>/Foxb1<tm1Pgr> PMID:9409663
- Fuom (fucose mutarotase): Fuom<tm1Ckp>/Fuom<tm1Ckp> PMID:20609214
- gnd (generalized neuroaxonal dystrophy): gnd/gnd PMID:1634998
- Gria1 (glutamate receptor, ionotropic, AMPA1 (alpha 1)): Gria1<tm1Rsp>/Gria1<tm1Rsp> PMID:15344919; Gria1<tm1Erk>/Gria1<tm1Erk> PMID:15344919
- Grid2 (glutamate receptor, ionotropic, delta 2): Grid2<ho-15J>/Grid2<ho-15J>
- Grm1 (glutamate receptor, metabotropic 1): Grm1<rcw-2J>/Grm1<rcw-2J>; Grm1<rcw-4J>/Grm1<rcw-4J>
- Grm7 (glutamate receptor, metabotropic 7): Grm7<tm1Nak>/Grm7<tm1Nak> PMID:32865662
- Gusb (glucuronidase, beta): Gusb<mps-3J>/Gusb<mps-3J>
- Hexb (hexosaminidase B): Hexb<tm1Grv>/Hexb<tm1Grv> PMID:12617783
- Hmga2 (high mobility group AT-hook 2): Hmga2<pg>/Hmga2<pg> PMID:14794889
- Hnf1a (HNF1 homeobox A): Hnf1a<tm1.1Ylee>/Hnf1a<tm1.1Ylee> PMID:9566924
- Iqsec2 (IQ motif and Sec7 domain 2): Iqsec2<em1Csbg>/Iqsec2<+> PMID:31439632; Iqsec2<em1Frk>/Y PMID:31978606
- Jund (jun D proto-oncogene, AP-1 transcription factor subunit): Jund<tm1Mya>/Jund<tm1Mya> PMID:10654608
- Kcna1 (potassium voltage-gated channel, shaker-related subfamily, member 1): Kcna1<mceph>/Kcna1<mceph> PMID:8995755
- Kcnn2 (potassium intermediate/small conductance calcium-activated channel, subfamily N, member 2): Kcnn2<m1Btlr>/Kcnn2<m1Btlr>
- Kirrel3 (kirre like nephrin family adhesion molecule 3): Kirrel3<tm1.1Jfcl>/Kirrel3<tm1.1Jfcl> PMID:23637329
- Kiss1r (KISS1 receptor): Kiss1r<Gt1Stei>/Kiss1r<Gt1Stei> PMID:17699664
- Lama2 (laminin, alpha 2): Lama2<dy>/Lama2<dy> PMID:16589799; Lama2<dy-Pas>/Lama2<dy-Pas> PMID:12609503
- Lgi4 (leucine-rich repeat LGI family, member 4): Lgi4<clp>/Lgi4<clp> PMID:1652607
- Lhcgr (luteinizing hormone/choriogonadotropin receptor): Lhcgr<tm1Hht>/Lhcgr<tm1Hht> PMID:15514086
- Lmtk3 (lemur tyrosine kinase 3): Lmtk3<tm1Tya>/Lmtk3<tm1Tya> PMID:24760852
- Maoa (monoamine oxidase A): Maoa<Tg(H2-K1-Ifnb1)8Seif>/Y PMID:7792602
- Mapt (microtubule-associated protein tau): Mapt<tm1(Mecp2)Jae>/Mapt<tm1(Mecp2)Jae> PMID:15069197
- Olfm1 (olfactomedin 1): Olfm1<tm1.1Lex>/Olfm1<tm1.1Lex> PMID:26107991
- Pbx4 (pre B cell leukemia homeobox 4): Pbx4<em2Hncs>/Pbx4<em2Hncs> PMID:38230761
- Pgr (progesterone receptor): Pgr<tm1Lyd>/Pgr<tm1Lyd> PMID:12403837; Pgr<tm3(rtTA2S*M2)Lyd>/Pgr<tm3(rtTA2S*M2)Lyd> PMID:17941046
- pgtr: pgtr/pgtr
- Pmp22 (peripheral myelin protein 22): Pmp22<tm1Lnot>/Pmp22<tm1Lnot> PMID:16436605
- Reln (reelin): Reln<rl>/Reln<rl> PMID:8352721
- Rora (RAR-related orphan receptor alpha): Rora<sg>/Rora<sg> PMID:7667406
- Rorb (RAR-related orphan receptor beta): Rorb<tm1Mba>/Rorb<tm1Mba> PMID:9670004
- Shank2 (SH3 and multiple ankyrin repeat domains 2): Shank2<tm1.1Tmb>/Shank2<tm1.1Tmb> PMID:22699619
- Shank3 (SH3 and multiple ankyrin repeat domains 3): Shank3<tm2.1Bux>/Shank3<tm2.1Bux> PMID:30302388
- Sox1 (SRY (sex determining region Y)-box 1): Sox1<tm1Vep>/Sox1<tm1Vep> PMID:9512512; Sox1<tm2Vep>/Sox1<tm2Vep> PMID:15882093
- Tkt (transketolase): Tkt<tm1Jpi>/Tkt<+> PMID:12167708
- tor (tortured): tor/tor
- Trpc2 (transient receptor potential cation channel, subfamily C, member 2): Trpc2<tm1Rax>/Trpc2<tm1Rax> PMID:20596023
- Vegfa (vascular endothelial growth factor A): Vegfa<tm2Pec>/Vegfa<tm2Pec> PMID:11381259
- Vmn2r116 (vomeronasal 2, receptor 116): Vmn2r116<tm1.1Ktou>/Vmn2r116<tm1.1Ktou> PMID:20596023

Further genes annotated to more specific terms (41):
- Aff4 (AF4/FMR2 family, member 4)
- Arid5b (AT-rich interaction domain 5B)
- Braf (B-Raf proto-oncogene, serine/threonine kinase)
- Csf1 (colony stimulating factor 1 (macrophage))
- Dcaf8 (DDB1 and CUL4 associated factor 8)
- Ddo (D-aspartate oxidase)
- Dmrta1 (doublesex and mab-3 related transcription factor like family A1)
- Esr1 (estrogen receptor 1 (alpha))
- Fos (Fos proto-oncogene, AP-1 transcription factor subunit)
- Ggt1 (gamma-glutamyltransferase 1)
- Grin1 (glutamate receptor, ionotropic, NMDA1 (zeta 1))
- Hoxd (homeobox D cluster)
- hpc (hyperspiny Purkinje cell)
- Iftap (intraflagellar transport associated protein)
- Il5 (interleukin 5)
- Irs2 (insulin receptor substrate 2)
- Krt71 (keratin 71)
- Lepr (leptin receptor)
- Lin28a (lin-28 homolog A)
- Mirc33
- Nhlh2 (nescient helix loop helix 2)
- Nkx3-1 (NK3 homeobox 1)
- Nos1 (nitric oxide synthase 1, neuronal)
- Npepps (aminopeptidase puromycin sensitive)
- Oprm1 (opioid receptor, mu 1)
- Pate4 (prostate and testis expressed 4)
- Prlr (prolactin receptor)
- Safb (scaffold attachment factor B)
- Semg1 (semenogelin 1)
- Six6 (sine oculis-related homeobox 6)
- Slc12a2 (solute carrier family 12, member 2)
- Sp4 (trans-acting transcription factor 4)
- Sptbn4 (spectrin beta, non-erythrocytic 4)
- Strbp (spermatid perinuclear RNA binding protein)
- Tgm4 (transglutaminase 4 (prostate))
- Tle5 (TLE family member 5, transcriptional modulator)
- Tph2 (tryptophan hydroxylase 2)
- Trp73 (transformation related protein 73)
- Ube2q1 (ubiquitin-conjugating enzyme E2Q family member 1)
- Vmn2r115 (vomeronasal 2, receptor 115)
- Wfs1 (wolframin ER transmembrane glycoprotein)

Phenotype: abnormal sexual interaction
altered initiation, failure of initiation or incomplete mating behavior
Identifier: MP:0002566
Synonyms: abnormal breeding; abnormal breeding/mating; abnormal mating
Parent terms: is a abnormal social/conspecific interaction behavior
Child terms with annotated genes: abnormal mating preference (3); abnormal mating receptivity (7); abnormal mating frequency (29); abnormal copulation behavior (20); sexually aggressive behavior (1)
